Gene list: GTL-16
Species: Homo sapiens
Database: Harmonizome dataset Klijn et al., Nat. Biotechnol., 2015 Cell Line Gene Expression Profiles
Description: cell line derived from stomach (Klijn et al., Nat. Biotechnol., 2015)
Set type: cell line
Association: gene-cell line associations by differential expression of gene across cell lines
Measurement: gene expression by RNA-seq

High expression (763):
NHS, REPS2, EIF2S3, CSTB, ST7, VKORC1L1, CAPZA2, ST7-OT3, TES, ST7-AS2, LIN7C, ING3, CTPS2, SYAP1, EI24, MDFIC, APP, CA5BP1, PACRGL, ST7-AS1, GPT2, CAND1, PAK1, CCDC34, ATXN7L3B,
RAB21, PSPH, LGR4, STK38L, CRCP, KLHL27, MET, TMEM231, LOC493754, HLCS, TYW1, TXLNG, ST7-OT4, ASL, LBH, NUP107, MCU, NLRX1, CFAP69, TTC19, PNPLA8, KCNIP4, SPAG1, KNOP1, RETREG1,
INO80C, RNFT1, HDAC1, TBC1D15, SARS1, CCT2, XPOT, PLIN4, TNFSF12-TNFSF13, MLKL, YARS2, LSM8, GARS1, SDHAF3, ABHD17C, CNOT2, TIRAP, EIF1AX, MRPL39, TRAM2-AS1, ALAS1, SRSF8, MDM2, TNFSF13, ARMC10,
MRPS35, PAFAH1B2, TMEM168, MCCC2, COX11, TNFRSF11A, ABHD10, TRAK1, NCOR1, NUP88, NOSTRIN, AVL9, ZFX, HYOU1, TCP11L2, FLJ42351, SRI, GLB1L2, MIR3614, OFD1, HMBS, PSMD1, PPIA, TRIM25, LOC100294145,
KIF9, GSPT1, TRUB1, STK26, GSTCD, GALNT1, LLPH, MYO1D, ETFA, CASP6, TMC5, KCNJ5-AS1, NIPSNAP2, NCBP3, MAP4K3, ANK3, C1QBP, MDH2, ASNS, TMEM248, WDR59, MAT2A, SGPP2, SOCS6, DIS3L,
ZDHHC1, ZRSR2, GMDS, UQCRC2, TM7SF3, SINHCAF, MORC4, ENTPD5, UBE4B, ANAPC5, THAP12, TSPAN3, MCM3, INTS12, USP3, DLD, YEATS4, CA5B, FAM3C, FAABTP, PRPF38B, CENPV, FGD4, INPP5A, FRRS1,
CCDC192, DLG3, CARM1, STEAP1, LMTK2, CHCHD2, CEP295, TBC1D30, DHRSX, TMEM218, GPRC5B, KIF2A, MYO7A, IPO11, PDZD8, MANSC1, SMAGP, NOS3, PIERCE1, RPS25, LRRC37A3, KIAA0753, RAB9A, PLEKHA1, IQCK,
LDHD, GGACT, BORCS5, TXNRD3, AP1S3, APOOL, PGM2L1, RBMX2, PPM1L, RRN3, ATG9B, RBPJ, SGK2, GALNT7, SLC12A2, RAB3IP, RPS6KA3, NARS2, MISO1, IL13RA1, YY2, CATSPERZ, BECN1, DYRK2, AEN,
RN7SL2, PARN, VPS35, ARIH1, BAIAP2L1, MTM1, B9D1, CLINT1, GABPA, ATP5PF, RP9, FYRD1, EEPD1, RPAIN, AIFM1, GOT2, MRE11, CBLL1, B4GALT4, ITGAE, SEPHS2, GDE1, STEAP2, AHR, SLC25A14,
SMCO4, CDK12, SLC45A3, JAG1, SH3KBP1, TRIAP1, COG7, BUD13, EIF2S2, ORC5, PTPRB, RNF135, PCTP, AP1S1, OCRL, MARS1, GYG2, VMA21, PPP2R3B, AIMP1, DDX52, ZNHIT3, NEK4, PYGB, INTS14,
COLGALT2, ZNRF1, MIR762, FCHO2, TBK1, RAP1B, SPPL3, STK24, SMKR1, PIR, MMGT1, SNX13, UGGT2, DDX3X, CLCC1, RANGRF, DNM1L, CAPN5, HKDC1, NDFIP1, YAE1, ALOX12B, FBXO6, CHCHD6, BCL10,
ACADS, PEMT, SMPDL3B, POLDIP2, MECOM, LPIN2, LOC441242, PKD1L1, SCO1, SRPK1, DCPS, TFDP1, IQGAP1, LTK, ZBTB44, CIB1, MTFMT, MAP2K3, COA3, PIR-FIGF, SHMT2, SNORD49B, SLC37A4, NOM1, ATP5F1B,
NUB1, PTP4A1, DUS4L, CNTD1, EPCAM, SAXO6, EPHA10, IFRD1, LCLAT1, AGMAT, TRAPPC2, DPAGT1, NDUFAB1, POC1B-GALNT4, RAD51L3-RFFL, STT3A, GALNT4, ACSM3, ZNF511, SLC60A1, OTUB2, IFNGR2, LCK, ERN2, DNAH7,
ESYT2, RAD51D, CXADR, TNK1, DNAJC22, IDE, C2orf72, RESF1, ARMCX5, COX5A, CXCL16, BOLA3-DT, XTBD1, URGCP-MRPS24, ACOX2, BKGD, CFAP20, UNC5CL, PLS1, COX10, MOCOS, DIMT1, GINS3, UBE4A, CCNQ,
MFHAS1, FUCA2, LANCL2, SLC25A35, RINT1, OPA1, PELI2, BZW2, HDGFL3, ARCN1, EEF2K, LRPPRC, USP25, MRPS24, FLJ13224, MTUS1, NAE1, PCBD1, CCT5, NFKB1, MRPL45, COA1, LOC728730, BCL7C, ATAD1,
BTF3, ARHGEF12, LOC100132731, KIF1B, PEX3, ACP6, GCN1, DNAJC12, ANK1, JPX, CHDH, DNAAF4, TSPAN12, PCCB, PMPCB, NUBP1, CHEK1, NUBPL, UBE2F, BUD31, MNS1, CLPX, LGALS4, TRNP1, GRB10,
IFT57, ACADSB, TMBIM6, CMTM4, AGPAT2, ESCO1, BOLA2B, INE2, EIF4E3, RFFL, CHORDC1, USP3-AS1, THUMPD1, BOLA2, IFT54, PLA2G12A, PTPN9, CIDEC, MIR4754, TAF15, CISD2, TSEN15, PLBD1, EPHB4, RABGEF1,
SPG21, MICU1, LTV1, GCC2, GLRX3, PKN2, MMUT, DLGAP1-AS2, HSD17B12, MRPL32, PARP16, ACER3, CLDN12, ZPR1, AOX2P, ATPAF2, AKAP7, SYPL1, STOX1, HELB, ACOT2, LZTFL1, ATP9A, NT5C3B, SMARCD2,
GALNT11, IQGAP2, TFR2, AP1AR, GTPBP6, RAP2B, VPS26B, SLC25A16, CTH, RMC1, DPY19L1P1, BRCC3, DKC1, ASB7, ABHD13, STXBP3, RP9P, GRTP1, CHD3, C17orf75, CABLES1, PDE8A, TBX6, LOC400590, SLC25A6,
MRPL46, CYSTM1, CDK7, RPGR, BTBD1, DDX19B, HINFP, MYO6, BCL7B, GTF2IRD2P1, AP2B1, ATP11A, IDH3A, FAM241A, PECR, RYK, ZNF592, MUC3B, PDAP1, STAM2, UBE2I, LIPH, ATP9B, MPZL3, NT5C3A,
CYB5D1, PABIR2, MRPS10, ZNF275, DBR1, SEM1, GATM, ALDH18A1, USP54, SMURF1, MIPEP, GLS2, RTL8A, LSM5, VPS37D, ZNF445, SLC35E3, EIF4A1, APOC1, TXNDC12, CKLF-CMTM1, ACOT1, TVP23C, SNRPD1, TNFSF12,
VWA5A, ZNF622, CDK5RAP1, CUL4A, PDK3, GOSR1, LRP6, ZSCAN32, DNASE2, CREB5, KICS2, CMPK1, CETN2, SMAD5, LONP1, TRAPPC4, ZNF740, METTL16, BRI3BP, DNAJC2, SPATA20, TUBGCP2, DTWD2, CKLF, ADAP2,
TMEM238, FRS2, TMLHE, PRDM11, RPLP0, GRAMD4, DNAJA2, S100A4, GPR35, MAGI1, NSMCE4A, SOWAHC, SLK, PDZK1, SPRYD3, IDH1, VTA1, CIB2, RNF10, IPO8, GDF15, CMBL, TMED4, COMMD7, PLEKHG4,
FAAHP1, OGFOD1, DYNC2I1, RCAN1, CYB5A, MLEC, THOC3, PLCH1, PRDM12, NAIF1, SLC9A1, HSPA9, LOC100507033, TANGO6, MTA3, MUC3A, C6orf52, METTL15, IMPA2, HTR2B, PTCD1, ITPRID2, LOC284837, LOC100507217, PLEKHA5,
CBR4, MRPS17, ZKSCAN2, AKAP10, ETV5, LDHB, TMEM141, DIAPH2, SESN2, PRPSAP2, DBF4, FERMT1, CD47, TMEM170A, ACSL3, RN7SL1, ARHGAP32, NPM1, NUDT19, PLAC8, KANSL2, PDCD7, SPIRE2, ACOT11, TMEM167B,
LOC646021, MRPL10, MBNL3, CSNK2A2, FGFR4, SRSF9, GNL3L, GRPEL2, SPATS2, CES3, SPR, SLC39A11, NRG4, ERI1, TTC5, TMEM182, APLP2, USP7, RPAP3, FAM117B, STK39, TIMM10, DEF6, ATP11C, SH2D2A,
PHF3, PLEKHH2, SLC12A2-DT, RABL6, PLCE1, FAM135A, VPS11, MARCHF5, HSPD1, MYNN, MRPL11, NUDCD3, TIMM29, SHPK, TARS2, KCTD1, NUMB, NBPF3, COX14, DNAJC3, LRRC8B, TNFRSF21, LONP2, DCTPP1, MBNL2,
MED21, BZW1, TNFRSF10C, TAF1D, TARS1, ZDHHC9, VILL, DPCD, SEC11A, SPATA2L, C1GALT1, NDUFS5, KALRN, CDC16, MRPL3, IFT38, ASIC1, BBS2, U2SURP, LARGE2, SENP3-EIF4A1, TSPAN6, DDX6, TOM1L1, VPS41,
IRAK1, UBXN4, MED14, FASTKD3, SLC1A1, MATK, MRPS2, SIRT1, RPS4X, ZNF280C, SPMIP4, SLC25A13, CMTM7, PHKA1, AKAP1, COMMD10, PPA1, UTP14A, STX10, DTD2, C15orf61, LIMS1, UBB, EIF3CL, WDR73,
JPH3, TM9SF3, MIA2, MTHFS, AGFG2, NDRG2, PSAT1, TXN2, USP2-AS1, SLC16A4, CPD, DENND6A, DHODH, TMT1A, CFAP45, LOC646762, FAM151A, TMED2, EEIG2, RBMXL1, SIRAL1, EPB41L2, CHST5, SPRY1, POLR2C,
RAI14, PCID2, ST20-MTHFS, SIAH1, BDP1, MRPL48, TSPAN15, FLVCR1-DT, HGD, C1orf174, ZNF236, POC1B, FCGRT

Low expression (808):
LUC7L HERC3 MIR4453HG SNORD102 GNRH1 NPRL3 MT-TS1 FAM234A FHIP2B LOC554206 DNAJB4 ZC3H10 FBXW4P1 MT-TQ C1orf162 SNAP29 SNORD14B PPP1R10 RPAP1 BABAM2 CCDC142 FAXDC2 WDR26 EBLN2 C11orf65
DRP2 C8orf44-SGK3 MT-ND6 EXOC8 CYB5R1 ZNF182 MT-ND5 ZSCAN29 ABCB6 CCNK RTCA-AS1 ZSWIM8-AS1 MIR4426 PHF1 HCFC2 TMCC1-DT ALCAM SPATA25 MFAP1 CSTF3 SYNGR3 AXIN1 SNORD18B GCNA TAPBPL
MT-TE PICALM SAP130 SLC9A8 FABP3 SNORD54 ZNF546 WDR37 LOC100270804 MIR4461 RMDN3 HPS5 LOC100652925 LINC00926 MRPL55 SNORD36B ZSWIM8 PBXIP1 NTPCR ZBTB5 SNORD77 THUMPD3-AS1 RSRC2 AAMDC MT-TI
ARHGEF39 CABP7 CHRNA10 ZMAT5 C8orf44 CCDC107 SH3BP5L SNX16 LOC100294341 CCDC18 WASHC3 OXTR TBC1D17 ARL17A ARID1A FBN1 SNORA3B FANCF LIN37 MIR186 C21orf58 TTLL7 TRIM17 ZNF836 FBXO10
MIR3682 KCTD21 FBXW2 LOC100128288 TMEM106A ZNF747 LRRC14 SPSB2 ARID4B SBSPON SETD3 CDK5RAP2 SNORD83A MIR7-1 ZKSCAN4 MIR3176 SOS1-IT1 PANK2 LOC100506459 INTS6-AS1 MT-CO1 GNPTG ZNF483 AKIRIN2 ANKS1B
LOC100288637 ARHGAP33 CDK14 TPT1-AS1 SMTN CFP THAP7 SNORD47 HELQ BABAM2-AS1 STARD9 SNORD100 BICD2 GUK1 SNORD51 THAP8 NUMBL UBAP2 ACP2 SAXO2 TMEM161B-DT SNORD59A BAHD1 CBY3 SGK3
TMOD4 SMAD4 IL12RB2 LZTR1 CIRBP-AS1 WDR33 ZFYVE1 SNORD80 XAB2 SERPINI1 RAP1GDS1 SNORD45B TREX1 RIT1 HMGA1P4 KRABD2 CCDC28B LOC441124 VCPIP1 PATL2 LOC100506870 SLC38A12 CEP83-DT CD27 LOC100147773
UNKL SLC17A7 DNAJB5 LOC90784 ZKSCAN8P1 RIC8B SNORD94 IPO13 SNORD119 RGS5 ZNF79 SS18L1 SNORA5B SNORD12C MFSD8 TUT1 LOC730098 B3GALT6 VPS18 KCTD10 LOC100506458 PSMA3-AS1 KCTD21-AS1 ZGPAT UBE3B
MALAT1 MIR210HG LHX4 SNORD57 THEMIS2 LOC100130691 FOXH1 NEK9 GAPVD1 LOC100506486 FAM131A RSRP1 TMEM45A AGAP5 CDKN2D LOC100505942 INE1 RIC8A SDCBP2-AS1 C1orf35 DNHD1 UQCRBP1 APAF1 LDHAL6A SPSB3
ZNFX1 SLC71A2 SNORD37 SNORD35A GUCD1 HSCB CD27-AS1 LMF2 GIT2 CD14 PDCL MTND2P28 ABHD8 SNORD34 SAMD14 P3H4 ANKRD13C MSS51 FKBP15 SNORD81 MGAT2 DEPDC5 SNORD79 NRSN2 SNORD76
TAF12 MIR4750 SNORD36C NAGK ZNF367 LOC644656 VAMP1 PSMD6-AS2 HNRNPU METTL23 CITED2 USPL1 GNG3 MT-TS2 HSD17B8 FRG1BP TRIM52 CUTA MIR5047 SNORA33 SCG5 RBX1 FAM184B LOC729603 SEMA4A
NUSAP1 NOL3 SCO2 RPS15AP10 ESS2 IGIP CAPN11 LOC100289230 SNORD32A DIS3 RNH1 SNAPC2 NCAPH2 MIR1915HG ARHGAP11B NRM KIFC1 SNORA52 LOC100507554 HNRNPA3P1 TOPORS SRGAP2 TOM1 C11orf16 ZNF608
MYO5A SNHG20 PHKG2 MTRNR2L1 CD160 GPR19 STMN1 CLK2 ANKRD53 IL11RA SNORD110 LOC220729 TNFSF13B KATNAL1 EOLA1-DT ABCA7 SNORD2 SLC38A6 PRICKLE2 MCOLN1 TBC1D20 GEN1 FBF1 LOC283588 CDC26
SMIM29 ZFTRAF1 SNORA24 MYBL1 KIFC2 CRTC2 SNORA3A COL9A2 SERPINE3 PTAR1 GTPBP1 FUZ NOXRED1 LYG2 PIAS3 LOC100134091 GPATCH3 AS3MT ZFTA LOC100131564 TMEM223 VPS39 CPQ NEAT1 PLA2G4C
INTS5 GBA1LP INPP5K BOLA1 AIDA LOC100510710 NPAT VPS16 OSTM1 LRRC24 STON1 ZNF672 SLC26A4 TSPAN4 MSH4 SLX4 SNORD78 RFC1 HAUS2 RIC1 UQCC1 MT-ND4L MT-CO2 EGLN2 FBXO28
RANGAP1 SNORA27 ILK PIBF1 ZNF22-AS1 LRRC74BNL SLC39A13 GGA1 MARCHF1 TMEM175 ZNF22 DEGS1 FAM193B BRAP RGL4 RAB4B-EGLN2 WDR62 LOC100128361 TGFB1I1 KLHDC9 MTAP GAL3ST3 IPPK TMUB2 LOC256880
NPFF TRNAU1AP ANXA6 TSSC4 MICAL3 TAB1 BCL2L13 LYG1 CENPP SNORA59A PRKAB2 AASS TMOD2 ORC3 TRIM3 RLIG1 CTBP1-DT RNPC3 CCDC85B EFNB3 USF1 FBXO48 LOC100506282 MSMO1 GCGR
POLR2L MAP3K3 MRTFA LINC-PINT COPS5 SNORD97 ROGDI CCDC7 CKS2 E2F8 C22orf39 CD302 MIR1248 DYRK1B DNAJC4 DAGLB TTC14 SNORD75 HNRNPA1 MTRES1 MBD5 CDC25B TRAF1 RTL10 SPAG5-AS1
SNORD14A GTSE1 CTIF FBH1 ZNF324B JOSD2 CNST CYTH2 GNB5 CTAGE7P EPCIP-AS1 NRBP2 YPEL1 GBA2 ZNF189 NUP62 ZSWIM4 ASPM DGLUCY WASF1 SHARPIN KCTD2 PRR14L ACTA1 SRGAP2B
PRAF2 LCMT2 SKIDA1 COL5A2 NKIRAS1 NEURL2 METTL25B HPS4 FAM216A KHDC4 RAD51-AS1 SNORA81 TUBGCP6 CARD19 FAM229A RUFY3 FAT2 ING4 CPNE7 DNAJA1 MT-TL2 TTBK2 LCORL GABPB1-AS1 CCNG2
IRF7 RUNX2 TP53I13 ZNF431 ZNF638 ZNF709 BNIP2 HR MAP3K2 ARHGEF25 CDIN1 SNORD86 LOC100287944 CDKN2C PRADC1 ANAPC7 MGAT1 SCARF2 TBCD LOC171391 GNMT CEP57L1 CCHCR1 A1BG ATP6V1G1
ARRDC1-AS1 SEMA6C TRAFD1 LOC100129917 RETREG2 PPP6R2 ATG2A MAP2K7 C15orf62 PNRC2 ATXN7L2 GPAT4 DNAJC25 MCC IFT70A GPT SLC31A2 PTDSS2 DOCK11 MCM8 UBE2W ZNF670-ZNF695 THAP9-AS1 TULP4 ZNF726
ID3 TRPC1 ZNF510 LAGE3P1 OIP5-AS1 NAALAD2 LOC440434 NPIPB4 EIF3J-DT RBM19 ARSA MT-ATP6 MED15 SCLT1 H1-10-AS1 C22orf23 NCDN ZNF814 TACC3 BNIPL GPRASP2 PMVK CALCOCO1 ST6GALNAC6 LOC100508329
KLHL9 LCT PDE4B MICAL1 MSTO1 DMTN PNKP ATAT1 SGSM3 RBM15 CHKB DIDO1 STON1-GTF2A1L CHKB-DT STX5 KLHL10 ATP10D SNORD36A MIR4742 JPH4 B3GNT9 DENND10P1 NPR3 PGRMC2 PLA2G6
NCAPG SLC71A3P B3GAT3 SNAP47 TLN1 PYGM SNX32 SYT2 NKTR ASB16-AS1 CORO1A DR1 MIR647 ACAP3 LOC642852 THAP7-AS1 CREB3 PHLPP2 GNPAT PLK4 TGFBR3L CREBRF RPSA2 GPR137C COL7A1
CIC PANK4 EIF4ENIF1 SNORD44 CDAN1 HCG25 PPP1R12C NXF1 HMGN2 ISCA1 MRPL53 KLHL22 ANKLE2 RORA MAEA CENPBD1P EGFL8 MPV17 VPS28 LOC100133039 GPR156 SUGP2 RNF185 SMPD1 SNORD74
CHCHD5 GCAT COLQ POLR3H CSNK1E VPS52 BOC PCED1A RHOT2 LOC100506639 CEP131 YTHDF3 MIR635 SNORD38A ALG11 PNISR TICAM2 PAG1 SNORD22 LHX4-AS1 WDR27 POLR1G FBXW7 NFKBID SLC46A3
HYCC2 HSPA1L EDARADD TRIM45 LOC150776 NOL12 PI4KA PRCC CRY2 FDXACB1 CCDC85C TSNAX-DISC1 XRCC1 PLXNC1 MYLK-AS1 MIR4453 HNRNPH1 OTUD6B-AS1 CLK1 LOC90834 KLHL28 WBP1 N4BP2L2-IT2 GINM1 HBS1L
MNMIP1 LINC01140 DDX27 TM4SF19 LOC100287837 ESD DERL3 MRFAP1L1 SERINC1 FP6628 KLF12 MIR4743 CFAP44 RNF4 CYB561A3 CCDC39 KRI1 TRMT2A CASP8AP2 EVA1B PCMTD1 ZNF2 TLCD4-RWDD3 HSF4 POTEJ
PSMB4 SPG7 TTC31 FLACC1 AGER COX20 HOOK3 ZNF514 INO80B-WBP1 UBAP1 CCNE2 FBXL8 LOC391322 MSTO2P DAPK3 ZNF692 HCN3 NBPF11 LOC100286925 TANK SAMD8 SNORA66 FCSK FTSJ3 FKBP2
DGCR11 STPG3-AS1 MT-ATP8 DPYD MT-TD MIR3620 RUMY2 LOC407835 YJU2B PNPLA2 SLC52A2 PHRF1 ZNHIT2 TOR1AIP2 METTL3 MAPDA TIAM2 LINC01311 GUSBP11 APBB3 BANP MYLK2 BLTP2 UCP3 SELENOO
ZNF433 MIR1304 IL15 PI4KAP1 NOL6 TADA2B KIRREL2 SECISBP2 MIR4690 GNL1 MT-TL1 MAP3K4 CSDE1 ZBTB3 OSBPL6 APPBP2 ARFIP2 DLK2 IFT80 DDX17 ZNF292 NIN WASH3P SLAIN2 AKAP8L
EHD1 FLAD1 GPN3 GTF2H1 KIZ ITPR2 LINC00235 ADHFE1
